Organism: Mus musculus
Source: miEAA, miRTarBase mature

microRNAs (5):
mmu-miR-17-5p, mmu-miR-30e-5p, mmu-miR-340-5p, mmu-miR-297a-5p, mmu-miR-181a-5p

microRNA set: Nipa2
